Organism: Homo sapiens
Source: Harmonizome dataset Phosphosite Textmining Biological Term Annotations
Set type: biological term
Association: protein-biological term associations by occurrence of biological term in abstracts of publications describing phosphosite on protein
Measurement: association by text-mining

Genes (41):
AKT1, CAMK2A, CEBPB, CHUK, CREB1, CREBBP, EP300, ESR1, ESR2, ETS1, ETV1, FOXM1, FOXO1, FYN, H3C1, HDAC2, IFNAR2, IKBKB, IRF1, IRF3, IRF8, KLF5, LYN, MDM2, NCOA3,
NFKBIA, NR5A1, PAG1, PGR, POLR2A, PTPRA, RB1, RELA, RPS6KA5, STAT1, STAT5A, STAT5B, TDG, TP53, VDR, ZAP70

Set: cbp
